angiogenesis involved in coronary vascular morphogenesis
Danio rerio, ZFIN single-gene phenotypes, by affected structure or process

Blood vessel formation in the heart when new vessels emerge from the proliferation of pre-existing blood vessels.

Identifier: GO:0060978
Synonyms: angiogenesis involved in cardiac vascular morphogenesis; angiogenesis involved in heart vascular morphogenesis; coronary blood vessel angiogenesis; coronary vasculature angiogenesis
Parent terms: is a angiogenesis; part of coronary vasculature morphogenesis
Aspect: biological process

Genes whose perturbation gives this phenotype (1):
- wars2 (tryptophanyl tRNA synthetase 2, mitochondrial): (disrupted) bw18Tg; bw19Tg + MO1-wars2 ZDB-PUB-160709-8
